Organism: Macaca mulatta
Source: Gene Ontology annotations
Aspect: molecular function
Evidence codes: IBA biological aspect of ancestor; IEA electronic annotation; ISS sequence or structural similarity

Genes annotated directly (7):
- GABRP (gamma-aminobutyric acid type A receptor subunit pi): contributes to, IBA | enables, IEA
- GABRQ (gamma-aminobutyric acid type A receptor subunit theta): contributes to, IBA | enables, IEA
- GABRB1 (gamma-aminobutyric acid type A receptor subunit beta1): contributes to, IBA | enables, IEA
- GABRB2 (gamma-aminobutyric acid type A receptor subunit beta2): contributes to, IBA; IEA; ISS
- GABRB3 (gamma-aminobutyric acid type A receptor subunit beta3): contributes to, IBA; IEA | enables, IEA
- GABRA1 (gamma-aminobutyric acid type A receptor subunit alpha1): contributes to, IEA | enables, IEA
- GABRG2 (gamma-aminobutyric acid type A receptor subunit gamma2): contributes to, IEA

Genes annotated directly: contributes to, IBA (4):
- GABRD (gamma-aminobutyric acid type A receptor subunit delta)
- GABRR1 (gamma-aminobutyric acid type A receptor subunit rho1)
- GABRR2 (gamma-aminobutyric acid type A receptor subunit rho2)
- GABRR3 (gamma-aminobutyric acid type A receptor subunit rho3)

Genes annotated directly: enables, IEA (4):
- GABRA2 (gamma-aminobutyric acid type A receptor subunit alpha2)
- GABRA3 (gamma-aminobutyric acid type A receptor subunit alpha3)
- GABRA5 (gamma-aminobutyric acid type A receptor subunit alpha5)
- GABRE (gamma-aminobutyric acid type A receptor subunit epsilon)

GO term: GABA-gated chloride ion channel activity
Enables the transmembrane transfer of a chloride ion by a channel that opens when GABA has been bound by the channel complex or one of its constituent parts.
Identifier: GO:0022851
Parent terms: is a chloride channel activity; is a transmitter-gated monoatomic ion channel activity; is a ligand-gated monoatomic anion channel activity
